Disease: communicating hydrocephalus
Species: Danio rerio
Database: Alliance of Genome Resources disease annotations
Description: A hydrocephalus characterized by cerebrospinal fluid flow without obstruction in the ventricular system.
Identifier: DOID:1573
Parent terms: is a hydrocephalus
Child terms with annotated genes: congenital hydrocephalus 4 (1); normal pressure hydrocephalus (2)
Evidence codes: IEA electronic annotation

Associated genes (1):
- tmem67 (transmembrane protein 67): implicated via orthology, IEA based on Tmem67 (Rno)

Further genes annotated to more specific terms (3):
- ak9 (adenylate kinase 9)
- cfap43 (cilia and flagella associated protein 43)
- trim71 (tripartite motif containing 71, E3 ubiquitin protein ligase)
